Organism: Mus musculus
Source: miEAA, NPInter mature

microRNAs (3):
- mmu-miR-151-3p
- mmu-miR-18a-5p
- mmu-miR-18b-5p

microRNA set: Paf1
